Gene set: YSK1
Species: Homo sapiens
Database: Harmonizome dataset Kinase Library Serine Threonine Kinome Atlas
Description: serine/threonine kinase 25. This gene encodes a member of the germinal centre kinase III (GCK III) subfamily of the sterile 20 superfamily of kinases. The encoded enzyme plays a role in serine-threonine liver kinase B1 (LKB1) signaling pathway to regulate neuronal polarization and morphology of the Golgi apparatus. The protein is translocated from the Golgi apparatus to the nucleus in response to chemical anoxia and plays a role in regulation of cell death. A pseudogene associated with this gene is located on chromosome 18. Multiple alternatively spliced transcript variants have been observed for this gene. [provided by RefSeq, Dec 2012] (NCBI Entrez Gene Database, 10494)
Set type: kinase
Association: substrate-kinase associations from high-thorughput phosphoproteomics data
Measurement: protein phosphorylation by PSPA

Genes (100):
- MSN (moesin)
- EGFR (epidermal growth factor receptor)
- OBI1 (ORC ubiquitin ligase 1)
- CD5 (CD5 molecule)
- KHDRBS1 (KH RNA binding domain containing, signal transduction associated 1)
- HABP4 (hyaluronan binding protein 4)
- EIF2AK2 (eukaryotic translation initiation factor 2 alpha kinase 2)
- TAOK1 (TAO kinase 1)
- ERBB2 (erb-b2 receptor tyrosine kinase 2)
- SHC1 (SHC adaptor protein 1)
- MICAL1 (microtubule associated monooxygenase, calponin and LIM domain containing 1)
- EPS8L2 (EPS8 signaling adaptor L2)
- EPS8L1 (EPS8 signaling adaptor L1)
- DCBLD1 (discoidin, CUB and LCCL domain containing 1)
- LRCH2 (leucine rich repeats and calponin homology domain containing 2)
- REPS1 (RALBP1 associated Eps domain containing 1)
- DAPP1 (dual adaptor of phosphotyrosine and 3-phosphoinositides 1)
- VDR (vitamin D receptor)
- LIX1L (limb and CNS expressed 1 like)
- RRAS (RAS related)
- UTP15 (UTP15 small subunit processome component)
- MAP7D3 (MAP7 domain containing 3)
- PKP1 (plakophilin 1)
- TNNI3 (troponin I3, cardiac type)
- PTTG1 (PTTG1 regulator of sister chromatid separation, securin)
- RDX (radixin)
- KCNQ2 (potassium voltage-gated channel subfamily Q member 2)
- KCNQ3 (potassium voltage-gated channel subfamily Q member 3)
- MYH2 (myosin heavy chain 2)
- MYH1 (myosin heavy chain 1)
- APLP2 (amyloid beta precursor like protein 2)
- CAPN1 (calpain 1)
- PARVB (parvin beta)
- PARVA (parvin alpha)
- ARVCF (ARVCF delta catenin family member)
- PI4KA (phosphatidylinositol 4-kinase alpha)
- SCAMP4 (secretory carrier membrane protein 4)
- FRMD4B (FERM domain containing 4B)
- DDX17 (DEAD-box helicase 17)
- PAK6 (p21 (RAC1) activated kinase 6)
- S1PR1 (sphingosine-1-phosphate receptor 1)
- SYK (spleen associated tyrosine kinase)
- ILK (integrin linked kinase)
- MYH13 (myosin heavy chain 13)
- SLC12A5 (solute carrier family 12 member 5)
- STK26 (serine/threonine kinase 26)
- MTSS1 (MTSS I-BAR domain containing 1)
- SOCS6 (suppressor of cytokine signaling 6)
- ARHGAP17 (Rho GTPase activating protein 17)
- GIPC1 (GIPC PDZ domain containing family member 1)
- FHOD1 (formin homology 2 domain containing 1)
- FRYL (FRY like transcription coactivator)
- ITGB4 (integrin subunit beta 4)
- RICTOR (RPTOR independent companion of MTOR complex 2)
- PHLPP1 (PH domain and leucine rich repeat protein phosphatase 1)
- BAIAP2L1 (BAR/IMD domain containing adaptor protein 2 like 1)
- RPL4 (ribosomal protein L4)
- RACK1 (receptor for activated C kinase 1)
- DAPK3 (death associated protein kinase 3)
- MAP3K11 (mitogen-activated protein kinase kinase kinase 11)
- TAMALIN (trafficking regulator and scaffold protein tamalin)
- NLGN4X (neuroligin 4 X-linked)
- CYTH2 (cytohesin 2)
- SLK (STE20 like kinase)
- SYT6 (synaptotagmin 6)
- GSDME (gasdermin E)
- ILF3 (interleukin enhancer binding factor 3)
- ADAM10 (ADAM metallopeptidase domain 10)
- ABI2 (abl interactor 2)
- ABI1 (abl interactor 1)
- ADCY2 (adenylate cyclase 2)
- KCNA5 (potassium voltage-gated channel subfamily A member 5)
- RASA1 (RAS p21 protein activator 1)
- EZR (ezrin)
- MYOD1 (myogenic differentiation 1)
- CCDC8 (coiled-coil domain containing 8 subunit of 3M complex)
- CD36 (CD36 molecule (CD36 blood group))
- PFKFB2 (6-phosphofructo-2-kinase/fructose-2,6-biphosphatase 2)
- TP53 (tumor protein p53)
- MYL9 (myosin light chain 9)
- STK38 (serine/threonine kinase 38)
- RAPH1 (Ras association (RalGDS/AF-6) and pleckstrin homology domains 1)
- ATP8B1 (ATPase phospholipid transporting 8B1)
- DAB2IP (DAB2 interacting protein)
- PYM1 (PYM1 exon junction complex associated factor)
- TRPV6 (transient receptor potential cation channel subfamily V member 6)
- TCF3 (transcription factor 3)
- NOLC1 (nucleolar and coiled-body phosphoprotein 1)
- MAP4K2 (mitogen-activated protein kinase kinase kinase kinase 2)
- NHERF1 (NHERF family PDZ scaffold protein 1)
- PUM1 (pumilio RNA binding family member 1)
- LIMK2 (LIM domain kinase 2)
- CGN (cingulin)
- KCNH2 (potassium voltage-gated channel subfamily H member 2)
- CASR (calcium sensing receptor)
- TTF1 (transcription termination factor 1)
- BRAF (B-Raf proto-oncogene, serine/threonine kinase)
- FOXG1 (forkhead box G1)
- MAP4K3 (mitogen-activated protein kinase kinase kinase kinase 3)
- CCDC85C (coiled-coil domain containing 85C)
